Organism: Homo sapiens
Source: Harmonizome dataset GO Molecular Function Annotations
Set type: molecular function
Association: gene-molecular function associations from curated gene annotations
Measurement: association by literature curation

Genes (7):
- ARX (aristaless related homeobox)
- BACH1 (BTB domain and CNC homolog 1)
- BACH2 (BACH transcriptional regulator 2)
- GZF1 (GDNF inducible zinc finger protein 1)
- MSC (musculin)
- PAX4 (paired box 4)
- ZBTB16 (zinc finger and BTB domain containing 16)

Set: rna polymerase ii distal enhancer sequence-specific dna binding transcription factor activity involved in negative regulation of transcription
Interacting selectively and non-covalently with a sequence of DNA that is in a distal enhancer region for RNA polymerase II (RNAP II) in order to stop, prevent, or reduce the frequency, rate or extent of transcription from an RNA polymerase II promoter. (Gene Ontology, GO_0001206)
Link: http://amigo.geneontology.org/amigo/term/GO:0001206
